PROPYLTHIOURACIL
Homo sapiens, DGIdb

Targets (19):
- TP53 (tumor protein p53): NCI
- PRKAB1 (protein kinase AMP-activated non-catalytic subunit beta 1): NCI
- TNF (tumor necrosis factor): NCI
- NOX3 (NADPH oxidase 3): PharmGKB
- GJA1 (gap junction protein alpha 1): NCI
- CYP1A2 (cytochrome P450 family 1 subfamily A member 2): DTC
- LEP (leptin): NCI
- BDNF (brain derived neurotrophic factor): NCI
- MPO (myeloperoxidase): DTC
- CYP2C19 (cytochrome P450 family 2 subfamily C member 19): DTC
- DIO1 (iodothyronine deiodinase 1): inhibitor; ChEMBL, TTD
- PRL (prolactin): NCI
- CYP2C9 (cytochrome P450 family 2 subfamily C member 9): DTC
- MYO9B (myosin IXB): NCI
- TPO (thyroid peroxidase): inhibitor; ChEMBL, GuideToPharmacology, TEND, TTD, TdgClinicalTrial
- TAS2R38 (taste 2 receptor member 38): agonist; GuideToPharmacology
- HLA-DRB1 (major histocompatibility complex, class II, DR beta 1): PharmGKB
- CYP2D6 (cytochrome P450 family 2 subfamily D member 6 (gene/pseudogene)): DTC
- IL2RA (interleukin 2 receptor subunit alpha): NCI
